# Sporoplasm

Organism: Homo sapiens
Source: Enrichr library Jensen COMPARTMENTS
Set type: proteins located in a subcellular compartment
Resource: http://compartments.jensenlab.org/

Genes (14):
- TWIST1 (twist family bHLH transcription factor 1)
- CEP170 (centrosomal protein 170)
- PLP1 (proteolipid protein 1)
- CAT (catalase)
- BMERB1 (bMERB domain containing 1)
- TNFRSF14 (TNF receptor superfamily member 14)
- PPP3CA (protein phosphatase 3 catalytic subunit alpha)
- CALCOCO2 (calcium binding and coiled-coil domain 2)
- ADGRL2 (adhesion G protein-coupled receptor L2)
- ACOX1 (acyl-CoA oxidase 1)
- ANOS1 (anosmin 1)
- EEF2 (eukaryotic translation elongation factor 2)
- 18S
- GSTZ1 (glutathione S-transferase zeta 1)
